glycerol biosynthetic process
Schizosaccharomyces pombe, Gene Ontology annotations

The chemical reactions and pathways resulting in the formation of glycerol, 1,2,3-propanetriol, a sweet, hygroscopic, viscous liquid, widely distributed in nature as a constituent of many lipids.

Identifier: GO:0006114
Synonyms: glycerol anabolism; glycerol biosynthesis; glycerol formation; glycerol synthesis
Parent terms: is a glycerol metabolic process; is a alditol biosynthetic process
Aspect: biological process
Evidence codes: IEA electronic annotation; IMP mutant phenotype

Genes annotated directly (2):
- gpd1 (glycerol-3-phosphate dehydrogenase Gpd1): involved in, IMP (happens during cellular response to osmotic stress) PMID:8825100; IEA
- gpd2 (glycerol-3-phosphate dehydrogenase Gpd2): involved in, IMP PMID:8704325; IMP PMID:8825100; IEA
